choline dehydrogenase activity
Rattus norvegicus, Gene Ontology annotations

Catalysis of the reaction: A + choline = AH(2) + betaine aldehyde.

Identifier: GO:0008812
Parent terms: is a oxidoreductase activity, acting on CH-OH group of donors
Aspect: molecular function
Evidence codes: IBA biological aspect of ancestor; IEA electronic annotation; IMP mutant phenotype

Genes annotated directly (1):
- Chdh (choline dehydrogenase): enables, IMP PMID:12951056; IEA; IBA
